recurrent respiratory papillomatosis
Drosophila melanogaster, Alliance of Genome Resources disease annotations

A respiratory system benign neoplasm that is characterized by recurrent wart-like growths on the surface of the larynx, trachea, or lungs, commonly caused by human papillomavirus types 6 and 11.

Identifier: DOID:0081463
Synonyms: congenital juvenile recurrent respiratory papillomatosis; JRRP; juvenile laryngeal papilloma; Juvenile-onset recurrent respiratory papillomatosis; Laryngeal papilloma, recurrent; Recurrent Respiratory Papillomatosis
Parent terms: is a respiratory system benign neoplasm; is a Human papillomavirus infectious disease; is a papilloma; is a Respiratory Tract Infections
Evidence codes: IEA electronic annotation

Associated genes (2):
- CG8197 (uncharacterized protein): implicated via orthology, IEA based on NLRP1 (Hsa) | marker via orthology, IEA based on NLRP3 (Hsa)
- FoxP (Forkhead box P): implicated via orthology, IEA based on FOXP3 (Hsa)
